Organism: Danio rerio
Source: ZFIN single-gene phenotypes, by affected structure or process
Aspect: zebrafish anatomy

Genes whose perturbation gives this phenotype (4):
- bmpr2a (bone morphogenetic protein receptor type 2a): (inverted) WT + MO2-bmpr2a ZDB-PUB-100621-24
- flt4 (fms related receptor tyrosine kinase 4): (decreased amount) flt4<um203/um203>; nz101Tg/nz101Tg; s843Tg/s843Tg ZDB-PUB-220527-2
- mafba (MAF bZIP transcription factor Ba): (aplastic) mafba<uq4bh/uq4bh>; nz101Tg; y7Tg ZDB-PUB-150809-5; (hypoplastic) mafba<uq4bh/uq4bh>; nz101Tg; y7Tg ZDB-PUB-150809-5
- vegfc (vascular endothelial growth factor c): (absent) vegfc<hu6124/hu6124>; y1Tg ZDB-PUB-140502-15; (absent) vegfc<hu5055/hu5055>; y1Tg ZDB-PUB-140502-15; (absent) vegfc<hu5055/hu5055> ZDB-PUB-140502-15; 3 more

Further genes annotated to more specific terms (65):
- gipc1 (GIPC PDZ domain containing family, member 1)
- mbtps1 (membrane-bound transcription factor peptidase, site 1)
- notch1b (notch receptor 1b)
- sox18 (SRY-box transcription factor 18)
- smad5 (SMAD family member 5)
- gnai2a (G protein subunit alpha i2a)
- syk (spleen tyrosine kinase)
- mir30a (microRNA 30a)
- stab2 (stabilin 2)
- cpt1ab (carnitine palmitoyltransferase 1Ab (liver))
- itga9 (integrin subunit alpha 9)
- mcamb (melanoma cell adhesion molecule b)
- vegfd (vascular endothelial growth factor D)
- lyve1a (lymphatic vessel endothelial hyaluronic receptor 1a)
- aplnra (apelin receptor a)
- nr2f2 (nuclear receptor subfamily 2, group F, member 2)
- elmo1 (engulfment and cell motility 1 (ced-12 homolog, C. elegans))
- apln (apelin)
- hhex (hematopoietically expressed homeobox)
- junba (JunB proto-oncogene, AP-1 transcription factor subunit a)
- ntn1a (netrin 1a)
- mmp13b (matrix metallopeptidase 13b)
- kdr (kinase insert domain receptor (a type III receptor tyrosine kinase))
- pkd2 (polycystic kidney disease 2)
- acaa2 (acetyl-CoA acyltransferase 2)
- lamc3 (laminin subunit gamma 3)
- rasgrp4 (RAS guanyl releasing protein 4)
- nrp2a (neuropilin 2a)
- bach2a (BACH transcriptional regulator 2a)
- ccbe1 (collagen and calcium binding EGF domains 1)
- foxf1 (forkhead box F1)
- arap3 (ArfGAP with RhoGAP domain, ankyrin repeat and PH domain 3)
- cxcr4a (C-X-C motif chemokine receptor 4a)
- f2r (coagulation factor II thrombin receptor)
- mir126a (microRNA 126a)
- dcc (DCC netrin 1 receptor)
- zap70 (zeta chain of T cell receptor associated protein kinase 70)
- lpar1 (lysophosphatidic acid receptor 1)
- dre-mir-182 (microRNA 182)
- junbb (JunB proto-oncogene, AP-1 transcription factor subunit b)
- cpt1aa (carnitine palmitoyltransferase 1Aa (liver))
- notch2 (notch receptor 2)
- cxcl12a (C-X-C motif chemokine ligand 12a)
- dll4 (delta like canonical Notch ligand 4)
- prox1a (prospero homeobox 1a)
- hoxc9a (homeobox C9a)
- prox3 (prospero homeobox 3)
- stab1 (stabilin 1)
- sec23a (Sec23 homolog A, coat complex II component)
- foxc1a (forkhead box C1a)
- col2a1a (collagen, type II, alpha 1a)
- bmpr2b (bone morphogenetic protein receptor type 2b)
- etsrp (ETS1-related protein)
- spred1 (sprouty related EVH1 domain containing 1)
- pkd1a (polycystic kidney disease 1a)
- svep1 (sushi, von Willebrand factor type A, EGF and pentraxin domain containing 1)
- dre-mir-221 (microRNA 221)
- grb2b (growth factor receptor bound protein 2b)
- ptger3 (prostaglandin E receptor 3 (subtype EP3))
- gata2a (GATA binding protein 2a)
- prkd1 (protein kinase D1)
- psen1 (presenilin 1)
- plxnd1 (plexin D1)
- nfatc1 (nuclear factor of activated T cells 1)
- mmp2 (matrix metallopeptidase 2)

Phenotype: lymph vasculature
A network of blunt ended vessels lacking direct connection to the blood vascular system.  These vessels collect and drain fluids and macromolecules from interstitial spaces throughout the animal.  They derive from a subpopulation of endothelial cells and have walls that are much thinner than the blood carrying vessels.  The walls are mostly composed of single layer of irregularly shaped endothelial cells.  Lymphatic vessels are usually classified as either superficial or deep.
Identifier: ZFA:0005105
Synonyms: lymph vessels
Parent terms: is a vasculature; part of lymphatic system
Child terms with annotated genes: axial lymph vessel (61); intersegmental lymph vessel (2); facial lymphatic network (8); lymph vessel (69)
